Transcription factor: ZSCAN2 (zinc finger and SCAN domain containing 2)
Species: Homo sapiens
Database: ChEA3 tissue library, osteoblast
Content: genes co-expressed with the factor in samples of this tissue

Co-expressed genes (300):
UIMC1, ZRANB3, ZNF48, ZNF286A, ZNF747, DDX52, MRPS30, ZNF250, PLEKHG6, DNAJA2, DLEU1, ZCCHC4, ZNF669, GLRX5, CEP76, AP5S1, ZNF19, HYKK, MOCS3, ZNF410, XRN2, H2AC11, NRSN1, NFKBIL1, ZNF385C,
SMU1, CD6, ZNF483, BRIX1, FEM1A, ANKLE1, MTPAP, RPUSD4, H1-2, NSUN4, GSTO2, SPATA6L, SFXN2, ASPA, SPCS1, DIPK2B, SLC28A2, SNAP47, H2BC7, ZNF143, KAT7, GFOD2, H3C15, H3C14, ZNF74,
NDUFB9P1, METTL16, PHF14, CDKAL1, ZPR1, H2AC8, NUDT6, ZNF71, SACK1A, ZNF124, ZNF675, H4C14, ZNF850, TAC4, DTNB, H2BC17, TRAPPC2, INMT, CNOT10, PRMT7, CYB5R4, INSL6, RGS9, TP53RK, KIAA1958,
EFCAB12, BDH1, ZNF205, FER1L5, CEP70, DRAXIN, IGFL4, CCDC169, RP11-111M22.2, AP002962.1, SLC22A25, TRMT44, PCDHGA8, ZNF346, BEST3, CCL16, POLR3C, ZNF394, PCCA, COX5BP3, QRSL1, CIAO2AP1, TRUB2, ANXA13, MRPL30,
DPH6, SCLT1, RPS6KL1, TBC1D31, MDM2, ZNF620, HMGN2P46, CCNG1, DCLRE1C, C4BPB, RPP14, RP11-452D2.2, POC1B, HINFP, C10orf67, EPPIN, HMGN1P12, METTL22, ARL17B, GUSBP2, TMEM183A, RAB26, RP11-467I20.4, EYS, TMPRSS4,
HMOX2, RP11-1023L17.2, DNAJC19P6, H3C10, TPH2, FZD3, RNFT2, HMGB1P23, ZNF506, PRKAB1, PPM1D, EIF2A, FGF13, ANKRD36BP2, RRP8, NDUFS1, MYLK3, MTO1, ECSIT, H3C7, ARHGAP15, FCRL5, FCGR2A, ZSWIM1, CMSS1,
NDUFA9, RBM23, STK33, RAD54L2, CCDC117, KYNU, ZBTB3, OLA1P3, CSMD3, PXMP4, SET, UBE3D, FBXO15, ERVW-1, METTL6, MEGF11, CTD-2017C7.3, GSTZ1, THG1L, RP11-8L18.2, CCDC122, ABHD1, TMEM170A, YES1, GOLGA2P5,
MCF2L2, RAD1, ASB3, H2BC11, CFAP221, GSC, AKR1B15, MRPS16, TMEM40, YBX1P7, H3C3, CHRNA7, PDE6A, SLC16A10, ADAM32, RP11-849H4.2, CTCFL, LGR6, RP11-124L9.2, RP11-384L8.2, RWDD2B, RP11-465B22.3, AEN, H3C11, NSG1,
FAM204A, AC008072.1, H2AC16, NDUFAF6, TAF8, H4C11, NOPCHAP1, FXYD2, TFDP2, ACSM2A, NCMAP, MRPL42, FAM227B, ZSCAN5A, ZNF595, SAR1B, SHF, PPP5D1P, PPEF2, ZNF426, AGO1, PEAK3, AP4S1, TOGARAM2, PLSCR2,
ZNF552, RP11-719K4.7, FYB2, ASCC1, AFG2A, TSSC4, SUZ12P1, NPAP1, RP5-1063M23.3, CDH5, IHO1, CSTPP1, TSPYL3, TNFRSF9, H2AC19, ZNF670-ZNF695, ZNF445, GPR162, GALK2, SLC3A1, SMAD2, GALR1, RP3-449O17.1, RP11-386I23.1, OXNAD1,
ERI3, ZNF233, ZNF891, ATP5F1A, RDH16, ALKBH1, H4C1, WDR74, ZNF695, GDI2, PDE12, AC084290.2, KLHDC3, ZNF774, RBPMSLP, H2BC14, RSRC1, RPS6KA5, ZNF562, PHF3, CFAP69, ECD, SLC6A20, ZNF660, GABPB1,
TADA3, SLU7, ACSM2B, ZNF429, ZDHHC15, H2AC14, ADH4, C10orf53, RP11-226E21.4, PLLP, PARD3, NPM1, NCKAP1L, ZNF200, APOL4, PLA2G10, MRPS21P7, ZNF519, PLEKHJ1, XAB2, CEP43, RP11-346C16.6, FBXO22, MPST, SLFN12L
